Disease: liver cancer
Species: Saccharomyces cerevisiae S288C
Database: Alliance of Genome Resources disease annotations
Description: A hepatobiliary system cancer that is located in the liver.
Identifier: DOID:3571
Synonyms: ca liver - primary; cancer of liver; hepatic cancer; malignant hepato-biliary neoplasm; malignant neoplasm of liver; malignant neoplasm of liver, not specified as primary or secondary
Parent terms: is a hepatobiliary system cancer; is a endocrine gland cancer; is a Liver Neoplasms
Child terms with annotated genes: liver carcinoma (140); hepatoblastoma (1)
Evidence codes: IEA electronic annotation; IMP mutant phenotype; ISS sequence or structural similarity

Associated genes (13):
- CDC4 (SCF ubiquitin ligase complex subunit CDC4): marker via orthology, IEA based on FBXW7 (Hsa)
- MRE11 (MRX complex nuclease subunit): implicated, IMP PMID:34075539; ISS based on MRE11 (Hsa) PMID:34075539
- ALT1 (alanine transaminase ALT1): marker via orthology, IEA based on GPT (Hsa), GPT2 (Hsa)
- MUP3 (Mup3p): marker via orthology, IEA based on Slc7a5 (Rno)
- SET2 (histone methyltransferase SET2): marker via orthology, IEA based on SETD2 (Hsa)
- HEM3 (hydroxymethylbilane synthase): marker via orthology, IEA based on Hmbs (Rno)
- CKS1 (cyclin-dependent protein kinase regulatory subunit CKS1): implicated, ISS based on CKS1B (Hsa) PMID:27558135
- TSC11 (TORC2 complex subunit TSC11): marker via orthology, IEA based on RICTOR (Hsa)
- POL2 (DNA polymerase epsilon catalytic subunit): implicated, IMP PMID:29352080; ISS based on POLE (Hsa) PMID:29352080
- MUP1 (Mup1p): marker via orthology, IEA based on Slc7a5 (Rno)
- ALT2 (alanine transaminase ALT2): marker via orthology, IEA based on GPT (Hsa), GPT2 (Hsa)
- POL30 (proliferating cell nuclear antigen): marker via orthology, IEA based on Pcna (Rno)
- PBS2 (mitogen-activated protein kinase kinase PBS2): marker via orthology, IEA based on MAP2K7 (Hsa)

Further genes annotated to more specific terms (135):
- HSH155 (U2 snRNP complex subunit HSH155)
- FMS1 (polyamine oxidase)
- MTD1 (methylenetetrahydrofolate dehydrogenase (NAD(+)))
- ADE4 (amidophosphoribosyltransferase)
- PXR1 (telomerase inhibitor)
- NOP13 (Nop13p)
- ROG3 (Rog3p)
- MPS1 (serine/threonine/tyrosine protein kinase MPS1)
- YPR1 (trifunctional aldehyde reductase/carbonyl reductase (NADPH)/glucose 1-dehydrogenase (NADP(+)) YPR1)
- CTA1 (catalase A)
- DED1 (DEAD-box ATP-dependent RNA helicase DED1)
- CSR2 (Csr2p)
- CYC8 (transcription regulator CYC8)
- PHO23 (Pho23p)
- SWT21 (Swt21p)
- ARA1 (D-arabinose 1-dehydrogenase (NAD(P)(+)) ARA1)
- NSR1 (Nsr1p)
- NAP1 (histone chaperone NAP1)
- ERG5 (C-22 sterol desaturase)
- TPK2 (cAMP-dependent protein kinase catalytic subunit TPK2)
- YNG2 (histone acetyltransferase YNG2)
- TOR2 (phosphatidylinositol kinase-related protein kinase TOR2)
- GCY1 (glycerol 2-dehydrogenase (NADP(+)) GCY1)
- ATP4 (F1F0 ATP synthase subunit 4)
- BPT1 (ATP-binding cassette bilirubin transporter BPT1)
- RRI1 (COP9 signalosome catalytic subunit RRI1)
- IDP3 (isocitrate dehydrogenase (NADP(+)) IDP3)
- YBR053C (regucalcin)
- SNU66 (U4/U6-U5 snRNP complex subunit SNU66)
- YCF1 (ATP-binding cassette glutathione S-conjugate transporter YCF1)
- GCN5 (histone acetyltransferase GCN5)
- ECM21 (Ecm21p)
- YJR096W (aldo-keto reductase superfamily protein)
- STE6 (ATP-binding cassette a-factor transporter STE6)
- ALD6 (aldehyde dehydrogenase (NADP(+)) ALD6)
- MET13 (methylenetetrahydrofolate reductase (NAD(P)H) MET13)
- RAD52 (recombinase RAD52)
- IDP2 (isocitrate dehydrogenase (NADP(+)) IDP2)
- ZWF1 (glucose-6-phosphate dehydrogenase)
- RLI1 (Fe-S cluster-binding ribosome biosynthesis protein)
- SNF2 (SWI/SNF catalytic subunit SNF2)
- MCM1 (transcription factor MCM1)
- EST2 (telomerase reverse transcriptase)
- JHD2 (histone demethylase)
- IRE1 (bifunctional endoribonuclease/protein kinase IRE1)
- SNF5 (Snf5p)
- FKH1 (forkhead family transcription factor FKH1)
- GTT2 (glutathione transferase GTT2)
- IDP1 (isocitrate dehydrogenase (NADP(+)) IDP1)
- RAD10 (DNA repair protein RAD10)
- SME1 (mRNA splicing protein SME1)
- AVT5 (amino acid transporter)
- SCH9 (serine/threonine protein kinase SCH9)
- HYM1 (Hym1p)
- STE7 (mitogen-activated protein kinase kinase STE7)
- CDC21 (thymidylate synthase)
- CDC28 (cyclin-dependent serine/threonine-protein kinase CDC28)
- HSH49 (U2 snRNP complex subunit HSH49)
- ARG4 (argininosuccinate lyase ARG4)
- SFH1 (Sfh1p)
- CSE4 (centromeric DNA-binding histone H3-like protein CSE4)
- SAM4 (S-adenosylmethionine-homocysteine S-methyltransferase SAM4)
- TPK1 (cAMP-dependent protein kinase catalytic subunit TPK1)
- ASN2 (asparagine synthase (glutamine-hydrolyzing) 2)
- CAR1 (arginase)
- NMA111 (Nma111p)
- VPS75 (Vps75p)
- TEP1 (putative phosphatidylinositol-3,4,5-trisphosphate 3-phosphatase)
- NPL3 (mRNA-binding protein NPL3)
- SNU114 (U5 snRNP GTPase SNU114)
- LAG1 (sphingosine N-acyltransferase LAG1)
- AI4 (intron-encoded DNA endonuclease aI4)
- IQG1 (Iqg1p)
- BUD2 (GTPase-activating protein BUD2)
- HNT2 (bis(5'-adenosyl)-triphosphatase)
- CCC2 (Cu(2+)-transporting P-type ATPase CCC2)
- ARG3 (ornithine carbamoyltransferase)
- CTK1 (cyclin-dependent serine/threonine protein kinase CTK1)
- ALY1 (Aly1p)
- CRM1 (exportin CRM1)
- MIP1 (DNA-directed DNA polymerase gamma MIP1)
- AI5_ALPHA (intron-encoded DNA endonuclease aI5 alpha)
- CTT1 (catalase T)
- ADE6 (phosphoribosylformylglycinamidine synthase)
- CAK1 (cyclin-dependent protein kinase-activating kinase CAK1)
- MSN5 (karyopherin MSN5)
- NUF2 (kinetochore-associated Ndc80 complex subunit NUF2)
- ERG13 (hydroxymethylglutaryl-CoA synthase)
- SOD2 (superoxide dismutase SOD2)
- RIM8 (Rim8p)
- ARG1 (argininosuccinate synthase)
- CPA2 (carbamoyl-phosphate synthase (glutamine-hydrolyzing) CPA2)
- ECM38 (gamma-glutamyltransferase)
- RSC8 (Rsc8p)
- SWI3 (Swi3p)
- RPD3 (histone deacetylase RPD3)
- CDC15 (serine/threonine protein kinase CDC15)
- ASN1 (asparagine synthase (glutamine-hydrolyzing) 1)
- ALD2 (aldehyde dehydrogenase (NAD(+)) ALD2)
- ARE1 (sterol acyltransferase)
- COX1 (cytochrome c oxidase subunit 1)
- ADK2 (adenylate kinase ADK2)
- COY1 (CCAAT displacement transcription factor COY1)
- APT1 (adenine phosphoribosyltransferase APT1)
- PLC1 (phosphatidylinositol phospholipase C)
- MRL1 (Mrl1p)
- APT2 (adenine phosphoribosyltransferase APT2)
- MCM7 (DNA replication licensing factor MCM7)
- ALD4 (aldehyde dehydrogenase (NADP(+)) ALD4)
- SPE1 (ornithine decarboxylase SPE1)
- HDA1 (histone deacetylase HDA1)
- FUS3 (mitogen-activated serine/threonine-protein kinase FUS3)
- MET12 (methylenetetrahydrofolate reductase (NAD(P)H) MET12)
- YDC1 (alkaline dihydroceramidase)
- PRP45 (mRNA splicing protein PRP45)
- URA2 (bifunctional carbamoylphosphate synthetase/aspartate transcarbamylase)
- ALD5 (aldehyde dehydrogenase (NAD(P)(+)) ALD5)
- STH1 (RSC chromatin remodeling complex ATPase subunit STH1)
- KSS1 (mitogen-activated serine/threonine-protein kinase KSS1)
- LDB19 (Ldb19p)
- ALD3 (aldehyde dehydrogenase (NAD(+)) ALD3)
- ROD1 (Rod1p)
- MCD1 (kleisin alpha)
- GUA1 (GMP synthase (glutamine-hydrolyzing))
- TPK3 (cAMP-dependent protein kinase catalytic subunit TPK3)
- RAD3 (TFIIH/NER complex ATP-dependent 5'-3' DNA helicase subunit RAD3)
- TOR1 (phosphatidylinositol kinase-related protein kinase TOR1)
- TRE1 (Tre1p)
- HOG1 (mitogen-activated protein kinase HOG1)
- ALY2 (Aly2p)
- PAC1 (Pac1p)
- YPC1 (phytoceramidase)
- DBP1 (putative DEAD-box ATP-dependent RNA helicase DBP1)
- SMC3 (cohesin subunit SMC3)
- ARE2 (sterol acyltransferase)
